ZNF506 (zinc finger protein 506)
Homo sapiens, ChEA3 tissue library, prostate

Content: genes co-expressed with the factor in samples of this tissue

Co-expressed genes (300):
ZNF793, FAM221A, SLC35E3, ZNF431, PCDHA4, CRYBB2P1, RPS6KA5, ZFP14, RP11-307A17.2, HELB, CCDC125, ZNF493, ZNF333, ZNF445, FAM241A, ZNF382, ZNF562, KIR3DX1, CCDC122, KLRD1, TCAF2, GTF2IRD2, CDKL5, ZNF347, CACNA1A,
OPHN1, NIBAN3, RPAP2, C5AR2, HLA-DQA1, WTIP, NOPCHAP1, SMAD2, MTO1, LRCH3, FAM227A, ZNF26, CFLAR, TEX9, HOOK3, ZNF891, ORC4, HINFP, MIPOL1, RP11-10O17.1, GABPB2, ACOT11, FRK, WDPCP, FGF13,
CHST12, ZNF8, TRMT9B, ZNF665, LRRC57, TMEM45A, C4orf36, C4BPB, MBD5, MTRFR, AGO3, REL, PLEKHA5, KYNU, SLC60A2, KPNA5, CCDC30, INTU, CATSPER2, ZC3H11D, CYB5R5, SLC27A5, OLA1P3, TOGARAM2, CA5A,
MAGI2, KLHL6, ATP9B, EFHC1, TRIM72, ODF2L, FSIP2, ZNF713, ATXN3, ZNF383, ASB3, DPY19L2P2, ZNF814, MCF2L2, ZNF519, EYS, ALG11, SLFN12L, ERVW-1, ZNF667, FBXL20, C12orf76, ASTN2, AL023806.1, ABCC9,
TAF8, CLN5, ABCA9, KIAA1328, TBCK, FAM47E, TTC7B, POU5F2, KCNE4, TSPAN10, ZNF774, WHAMMP3, ZBTB25, ZNF611, FAM228B, SPEF2, RP11-455G16.1, ZNF37BP, C2CD3, SULT1B1, ZBTB8B, ZNF850, COL28A1, RP11-153M7.3, SLC14A2,
B4GALNT2, NPHP3, C8orf34, BAZ2B, SAG, HERC2P8, MDM4, TMEM192, SFT2D2, GPALPP1, HERC2P5, MPV17L, KLF8, NEDD4, ZNF554, BLOC1S6, PARP15, TCTN1, PEAK1, CYB5R4, ZNF470, MACROD2, ITK, APOL4, GSG1,
AP4S1, GPR155, MORC4, AKR1B15, CA5B, ARL10, RP5-1000K24.2, CFAP54, ZDHHC15, ZNF440, ZNF587, REV3L, ZNF670-ZNF695, ZNF280D, ICA1L, ASPA, CNKSR3, TPH2, CSPG4P12, PLA2G4C, AC073333.1, RILPL1, ABRAXAS1, RILPL2, HTN1,
DAPK2, RP11-308D16.2, GALR1, CEP43, CTD-2245F17.3, ATP10B, STK33, ALPK1, DMAC2L, AL136097.1, CTD-2554C21.2, ZNF527, ZNF283, EFCAB6, SSTR2, MYORG, RP11-124L9.2, ZNF233, ZSCAN30, IRGQ, PDE6A, ZNF549, ARID1B, ZNF471, SHPRH,
TMEM212, RABGAP1L, BCAS3, ABCA6, RNF125, ZNF426, ANKLE1, PEX26, INO80C, AC008072.1, CATSPERG, GK5, TBC1D8B, ADAMTSL3, SPN, ZNF264, ZNF483, SBF2, DRC8, KLHL33, ZKSCAN3, ZNF844, CACNB4, HERC2P9, SSBP2,
SHISA9, ADAM32, GPR82, METTL21A, GADL1, UGGT2, PTCHD1, ARL17B, TMEM182, CAPS2, TYW5, SPATA6L, SCAND2P, ZNF234, ANKRD36, HYKK, FCAR, ZNF439, ZNF268, IKZF3, ZNF660, ATP6V0A2, RSPH3, ZNF674, LTO1,
EPB41L4A, TET2, C15orf40, KIAA2012, TSLIG3C, RAD51D, ZNF875, ZNF70, XAF1, ZNF37A, N4BP2L2, PPP5D1P, DCDC1, SHC4, ACSF3, LINC02898, MED9, ADCY2, TIGD1, CARD8, RYR3, NPIPB4, WHAMMP2, CYSLTR1, C2orf81,
LRMDA, CACNG8, ANKS4B, UNC80, TRAPPC2, TSSC2, DDHD1, GYG2P1, MYLK3, ZNF556, MYO9A, USP49, INTS6, POLR2J3, GARRE1, ACSM2A, BCAS4, PIGL, ZNF788P, KCNJ5, RGPD5, CEP112, HIF3A, ZNF557, PPP2R2B
